Organism: Danio rerio
Source: Gene Ontology annotations
Aspect: biological process
Evidence codes: IBA biological aspect of ancestor; IMP mutant phenotype

Genes annotated directly (3):
- akirin2 (akirin 2): involved in, IBA
- cnbpb (CCHC-type zinc finger, nucleic acid binding protein b): involved in, IMP PMID:28168305
- fadd (Fas associated via death domain): involved in, IBA

Further genes annotated to more specific terms (43):
- atad5b (ATPase family AAA domain containing 5b)
- cadm1a (cell adhesion molecule 1a)
- caspa (caspase a)
- caspb (caspase b)
- cgasa (cyclic GMP-AMP synthase a)
- chadla (chondroadherin like a)
- ecsit (ECSIT signaling integrator)
- il15l (interleukin 15, like)
- illr3 (immune-related, lectin-like receptor 3)
- lacc1 (laccase domain multifunctional purine nucleosidase 1)
- lats2 (large tumor suppressor kinase 2)
- mapk8b (mitogen-activated protein kinase 8b)
- mavs (mitochondrial antiviral signaling protein)
- myd88
- nek7 (NIMA-related kinase 7)
- ninj1 (ninjurin 1)
- nlrp1 (NLR family pyrin domain containing 1)
- nlrp3 (NLR family pyrin domain containing 3)
- nod1 (nucleotide-binding oligomerization domain containing 1)
- parp9 (poly(ADP-ribose) polymerase family member 9)
- pycard (PYD and CARD domain containing)
- rasgrp4 (RAS guanyl releasing protein 4)
- rnf185 (ring finger protein 185)
- si:dkey-10c21.1 (si:dkey-10c21.1)
- sting1 (stimulator of interferon response cGAMP interactor 1)
- stmp1 (short transmembrane mitochondrial protein 1)
- supt5h (SPT5 homolog, DSIF elongation factor subunit)
- tirap (toll-interleukin 1 receptor (TIR) domain containing adaptor protein)
- tlr2 (toll-like receptor 2)
- tlr20.2 (toll-like receptor 20, tandem duplicate 2)
- tlr20f (toll-like receptor 20f)
- tlr21 (toll-like receptor 21)
- tlr22 (toll-like receptor 22)
- tlr4al (toll-like receptor 4a, like)
- tlr4ba (toll-like receptor 4b, duplicate a)
- tlr4bb (toll-like receptor 4b, duplicate b)
- tlr5a (toll-like receptor 5a)
- tlr8b (toll-like receptor 8b)
- tlr9 (toll-like receptor 9)
- trim33l (tripartite motif containing 33, like)
- zdhhc1 (zDHHC palmitoyltransferase 1)
- zdhhc5a (zDHHC palmitoyltransferase 5a)
- zdhhc5b (zDHHC palmitoyltransferase 5b)

GO term: positive regulation of innate immune response
Any process that activates or increases the frequency, rate or extent of the innate immune response, the organism's first line of defense against infection.
Identifier: GO:0045089
Synonyms: up regulation of innate immune response; up-regulation of innate immune response; upregulation of innate immune response
Parent terms: is a positive regulation of response to biotic stimulus; is a positive regulation of defense response; is a positive regulation of response to external stimulus; is a regulation of innate immune response; is a positive regulation of immune response
Regulates: positively regulates innate immune response
Child terms with annotated genes: activation of innate immune response (26); positive regulation of natural killer cell mediated immunity (4); positive regulation of response to type II interferon (2); positive regulation of type I interferon-mediated signaling pathway (2); positive regulation of pattern recognition receptor signaling pathway (10)
